Organism: Arabidopsis thaliana
Source: Gene Ontology annotations
Aspect: molecular function
Evidence codes: IBA biological aspect of ancestor; IEA electronic annotation

Genes annotated directly (2):
- AT5G66120: enables, IEA; IBA
- AT3G28760: enables, IEA

GO term: 3-dehydroquinate synthase activity
Catalysis of the reaction: 7-phospho-2-dehydro-3-deoxy-D-arabino-heptonate = 3-dehydroquinate + phosphate.
Identifier: GO:0003856
Parent terms: is a carbon-oxygen lyase activity, acting on phosphates
